congenital disorder of glycosylation It
Homo sapiens, Rat Genome Database disease ontology annotations

A congenital disorder of glycosylation I that is characterized by a wide range of clinical manifestations, most commonly presenting with bifid uvula with or without cleft palate at birth, associated with growth delay, hepatopathy with elevated aminotransferase serum levels, myopathy (including exercise-related fatigue, exercise intolerance, muscle weakness), intermittent hypoglycemia, and dilated cardiomyopathy and/or cardiac arrest, due to decreased phosphoglucomutase 1 enzyme activity and has material basis in homozygous or compound heterozygous mutation in the PGM1 gene on chromosome 1p31.

Identifier: DOID:0080570
Synonyms: CDG1T; CDG It; CDGIt; congenital disorder of glycosylation 1t; congenital disorder of glycosylation type 1T; congenital disorder of glycosylation, type IT
Parent terms: is a congenital disorder of glycosylation type I; is a autosomal recessive disease; is a glycogen storage disease
Evidence codes: EXP inferred from experiment; IAGP association of genotype and phenotype

Genes annotated directly (1):
- PGM1 (phosphoglucomutase 1): EXP from CTD; IAGP from ClinVar; IAGP from OMIM; 9 more
